transmitter-gated monoatomic ion channel activity involved in regulation of postsynaptic membrane potential
Sus scrofa, Gene Ontology annotations

Any transmitter-gated ion channel activity that is involved in regulation of postsynaptic membrane potential.

Identifier: GO:1904315
Parent terms: is a transmitter-gated monoatomic ion channel activity
Child terms with annotated genes: acetylcholine-gated monoatomic cation-selective channel activity (15)
Aspect: molecular function
Evidence codes: IBA biological aspect of ancestor; IEA electronic annotation

Genes annotated directly: enables, IBA (13):
GRIN2B, GABRG1, GRIN3B, GRIK3, GABRG3, GABRA4, GABRA5, GRIA1, GRIN2A, GRIA4, GABRE, GRIN2D, GRIA3

Genes annotated directly: enables, IEA (8):
CHRNA1, CHRNB1, CHRND, GABRB3, GABRG2, GLRA1, GLRA2, LOC100512810

Genes annotated directly: enables, IBA; IEA (9):
GRIK2, GRIN3A, GABRA6, GABRA1, GRIN2C, GABRA3, GRID2, GRIK5, GRID1

Further genes annotated to more specific terms (11):
- CHRNA10 (cholinergic receptor nicotinic alpha 10 subunit)
- CHRNA4 (cholinergic receptor nicotinic alpha 4 subunit)
- CHRNA2 (cholinergic receptor nicotinic alpha 2 subunit)
- CHRNB3 (cholinergic receptor nicotinic beta 3 subunit)
- CHRNA6 (cholinergic receptor nicotinic alpha 6 subunit)
- CHRNA7 (cholinergic receptor nicotinic alpha 7 subunit)
- CHRNG (cholinergic receptor nicotinic gamma subunit)
- CHRNA3 (cholinergic receptor nicotinic alpha 3 subunit)
- CHRNB2 (cholinergic receptor nicotinic beta 2 subunit)
- CHRNA5 (cholinergic receptor nicotinic alpha 5 subunit)
- CHRNA9 (cholinergic receptor nicotinic alpha 9 subunit)
